cadmium ion binding (GO:0046870)
Mus musculus, miEAA, GO Annotations indirect mature

microRNAs (20):
mmu-miR-362-3p, mmu-miR-466i-3p, mmu-miR-9-5p, mmu-miR-15a-5p, mmu-miR-467f, mmu-miR-1839-5p, mmu-miR-1967, mmu-miR-466f-3p, mmu-miR-324-3p, mmu-miR-804, mmu-miR-582-5p, mmu-miR-709, mmu-miR-329-3p, mmu-miR-669f-3p, mmu-miR-212-3p, mmu-miR-298-5p, mmu-miR-223-3p, mmu-miR-132-3p, mmu-miR-1193-5p, mmu-miR-379-5p
